# WRN (WRN RecQ like helicase)

Organism: Homo sapiens
Source: TransmiR v3, ChIP-seq

Level 1: binding at a predicted promoter (5):
hsa-mir-10396a hsa-mir-12136 hsa-mir-3648-2 hsa-mir-6724-2 hsa-mir-4485
